GO term: regulation of protein localization to chromatin
Species: Sus scrofa
Database: Gene Ontology annotations
Description: Any process that modulates the frequency, rate or extent of protein localization to chromatin.
Identifier: GO:1905634
Synonyms: regulation of protein localisation to chromatin
Parent terms: is a regulation of protein localization
Regulates: regulates protein localization to chromatin
Child terms with annotated genes: negative regulation of protein localization to chromatin (6)
Aspect: biological process
Evidence codes: IEA electronic annotation; ISS sequence or structural similarity

Genes annotated directly (3):
- VCP (valosin containing protein): involved in, IEA; ISS
- VCPIP1 (valosin containing protein interacting protein 1): involved in, IEA
- SETD2 (SET domain containing 2, histone lysine methyltransferase): involved in, IEA

Further genes annotated to more specific terms (5):
CDK2, JAK2, PIAS4, RNF4, SIRT6
